neural tube development
Homo sapiens, Gene Ontology annotations

The process whose specific outcome is the progression of the neural tube over time, from its formation to the mature structure. The mature structure of the neural tube exists when the tube has been segmented into the forebrain, midbrain, hindbrain and spinal cord regions. In addition neural crest has budded away from the epithelium.

Identifier: GO:0021915
Parent terms: is a tube development; is a epithelium development; part of nervous system development; part of chordate embryonic development
Child terms with annotated genes: neural tube formation (37); neural tube patterning (7); floor plate development (5)
Aspect: biological process
Evidence codes: IBA biological aspect of ancestor; IEA electronic annotation; IEP expression pattern; IMP mutant phenotype; ISS sequence or structural similarity; NAS non-traceable author statement

Genes annotated directly (15):
- ALDH1A2 (aldehyde dehydrogenase 1 family member A2): involved in, IMP PMID:16237707
- DACT1 (dishevelled binding antagonist of beta catenin 1): involved in, IMP PMID:22610794
- DVL1 (dishevelled segment polarity protein 1): involved in, IEP PMID:8817329
- FUZ (fuzzy planar cell polarity protein): involved in, NAS PMID:27158779
- GRHL2 (grainyhead like transcription factor 2): involved in, IBA
- HES5 (hes family bHLH transcription factor 5): involved in, ISS
- INTU (inturned planar cell polarity protein): involved in, NAS PMID:27158779
- PKD1 (polycystin 1, transient receptor potential channel interacting): involved in, IEP (occurs in spinal cord; occurs in primary neuron (sensu Teleostei)) PMID:11891195
- PKD2 (polycystin 2, transient receptor potential cation channel): involved in, IEP PMID:11891195
- PROX1 (prospero homeobox 1): involved in, ISS PMID:11789987
- STIL (STIL centriolar assembly protein): involved in, ISS
- TGFB1 (transforming growth factor beta 1): involved in, ISS; IEA
- TRIM71 (tripartite motif containing 71): involved in, ISS; IEA
- WDPCP (WD repeat containing planar cell polarity effector): involved in, NAS PMID:27158779
- ZNF358 (zinc finger protein 358): involved in, ISS

Genes annotated directly: involved in, IEA (4):
KAT5, MARCKS, PLXNA2, SEMA3C

Complexes and other annotated entities (1):
- CPLANE complex: involved in, NAS PMID:27158779

Further genes annotated to more specific terms (41):
ARL13B ATP6AP2 BBS4 BCL10 BMP5 BMP7 CELSR1 CHRD COBL DEAF1 DLC1 DSP DVL2 FOLR1 FOXB1 GLI2 GRHL3 IFT122 KDM2B LMO4 LRP2 MTHFD1 MTHFD1L MTHFR PAX2
PHACTR4 PLXNB2 PRICKLE1 PTCH1 RALA SCRIB SEMA4C SKI SLC39A12 SSBP3 TGFB2 TMEM107 TRAF6 TSC2 VANGL2 VASP
